# translation repressor activity

Organism: Homo sapiens
Source: Gene Ontology annotations
Aspect: molecular function
Evidence codes: IBA biological aspect of ancestor; IDA direct assay; IEA electronic annotation; ISS sequence or structural similarity; NAS non-traceable author statement

Antagonizes ribosome-mediated translation of mRNA into a polypeptide.

Genes annotated directly (16):
- C8orf88 (chromosome 8 open reading frame 88): enables, IBA
- CIRBP (cold inducible RNA binding protein): enables, ISS
- CYFIP1 (cytoplasmic FMR1 interacting protein 1): enables, ISS; IEA
- DAPL1 (death associated protein like 1): enables, ISS
- EIF4EBP1 (eukaryotic translation initiation factor 4E binding protein 1): enables, IDA PMID:22578813; IBA
- EIF4EBP2 (eukaryotic translation initiation factor 4E binding protein 2): enables, IDA PMID:30765518; ISS; IBA; IEA
- EIF4EBP3 (eukaryotic translation initiation factor 4E binding protein 3): enables, NAS PMID:9593750; IBA
- FMR1 (fragile X messenger ribonucleoprotein 1): enables, IDA PMID:11157796; IEA
- IFRD2 (interferon related developmental regulator 2): enables, IDA PMID:30355441; IEA
- NANOS1 (nanos C2HC-type zinc finger 1): enables, ISS
- PAIP2 (poly(A) binding protein interacting protein 2): enables, IDA PMID:11172725; IBA
- PAIP2B (poly(A) binding protein interacting protein 2B): enables, IBA
- SAMD4A (sterile alpha motif domain containing 4A): enables, IDA PMID:16221671; IEA
- SAMD4B (sterile alpha motif domain containing 4B): enables, IEA
- SERBP1 (SERPINE1 mRNA binding protein 1): enables, IDA PMID:36691768; IEA
- TRIM71 (tripartite motif containing 71): enables, IDA PMID:23125361

Further genes annotated to more specific terms (19):
- ACO1 (aconitase 1)
- CELF1 (CUGBP Elav-like family member 1)
- CELF4 (CUGBP Elav-like family member 4)
- CPEB1 (cytoplasmic polyadenylation element binding protein 1)
- CPEB2 (cytoplasmic polyadenylation element binding protein 2)
- CPEB3 (cytoplasmic polyadenylation element binding protein 3)
- CPEB4 (cytoplasmic polyadenylation element binding protein 4)
- DHFR (dihydrofolate reductase)
- GIGYF2 (GRB10 interacting GYF protein 2)
- IREB2 (iron responsive element binding protein 2)
- PURA (purine rich element binding protein A)
- PURB (purine rich element binding protein B)
- RARA (retinoic acid receptor alpha)
- SHMT1 (serine hydroxymethyltransferase 1)
- TYMS (thymidylate synthetase)
- ZFP36 (ZFP36 zinc finger CCCH-type)
- ZFP36L1 (ZFP36 like 1 zinc finger CCCH-type)
- ZFP36L2 (ZFP36 like 2 zinc finger CCCH-type)
- ZNF540 (zinc finger protein 540)

Identifier: GO:0030371
Parent terms: is a translation regulator activity
Child terms with annotated genes: mRNA regulatory element binding translation repressor activity (21)
